# glutathione hydrolase complex

Organism: Dictyostelium discoideum
Source: Gene Ontology annotations
Aspect: cellular component
Evidence codes: IBA biological aspect of ancestor

Enzyme complex that in S. cerevisiae has components Dug2/Dug3 and is able to catalyze the cleavage of glutathione into glutamate and Cys-Gly.

Genes annotated directly (1):
- DDB_G0295781 (hypothetical protein): part of, IBA

Identifier: GO:0061672
Synonyms: gamma-glutamyltranspeptidase complex; glutathionase complex
Parent terms: is a peptidase complex
